Organism: Homo sapiens
Source: Rat Genome Database Pathway Ontology annotations
Evidence codes: ISO sequence orthology

Genes annotated directly (1):
- SOS1 (SOS Ras/Rac guanine nucleotide exchange factor 1): ISO PMID:15728722

Further genes annotated to more specific terms (5):
- AGER (advanced glycosylation end-product specific receptor)
- ERBB2 (erb-b2 receptor tyrosine kinase 2)
- HMGA2 (high mobility group AT-hook 2)
- RHEB (Ras homolog, mTORC1 binding)
- TP73 (tumor protein p73)

Pathway: Ras family mediated signaling pathway
The Ras family mediated signaling pathways are primarily involved in the regulation of gene expression.
Identifier: PW:0000158
Parent terms: is a Ras superfamily mediated signaling pathway
Child terms with annotated genes: Rheb mediated signaling pathway (1); Ras mediated signaling pathway (4)
